Disease: retinitis pigmentosa 95
Species: Xenopus tropicalis
Database: Alliance of Genome Resources disease annotations
Description: A retinitis pigmentosa characterized by pale optic discs, attenuation of retinal vessels, and atrophy of the retinal pigment epithelium with bone-spicule pigmentation that has material basis in homozygous or compound heterozygous mutation in the RAX2 gene on chromosome 19p13.
Identifier: DOID:0061112
Synonyms: RP95
Parent terms: is a autosomal recessive disease; is a retinitis pigmentosa
Evidence codes: IEA electronic annotation

Associated genes (1):
- rax2 (retina and anterior neural fold homeobox 2): implicated via orthology, IEA based on RAX2 (Hsa)
